T-Cell Receptor -> NF-kB Signaling
Homo sapiens, Enrichr library Elsevier Pathway Collection

Set type: genes taking part in a curated pathway
Resource: http://www.transgene.ru/disease-pathways/

Genes (41):
CD3D, MAP3K7, ZAP70, PLCG1, CD4, MAP3K8, CD80, FCER1G, IKBKB, NFKBIA, CARD11, ICOS, AKT1, CD3G, TRB, PRKCB, TRAF6, LAT, CD28, ITK, LCP2, TRA, LCK, CHUK, CD86,
PDPK1, CTLA4, MALT1, MAP3K14, BCL10, GRB2, IL16, CD3E, LYN, PRKCQ, PTPN6, FYN, GRAP2, CD247, ITPR1, VAV1
